Organism: Homo sapiens
Source: Enrichr library DisGeNET
Set type: genes associated with a disease
Resource: https://www.disgenet.org

Genes (11):
- AFF4 (ALF transcription elongation factor 4)
- CHAT (choline O-acetyltransferase)
- CXCL1 (C-X-C motif chemokine ligand 1)
- CXCL2 (C-X-C motif chemokine ligand 2)
- EDN1 (endothelin 1)
- IL1A (interleukin 1 alpha)
- KDR (kinase insert domain receptor)
- MYH2 (myosin heavy chain 2)
- NOS2 (nitric oxide synthase 2)
- SAMD9 (sterile alpha motif domain containing 9)
- TNF (tumor necrosis factor)

Gene set: Aspiration Pneumonia
